Organism: Homo sapiens
Source: Harmonizome dataset ENCODE Transcription Factor Binding Site Profiles
Set type: transcription factor binding site profile
Association: gene-transcription factor binding site profile associations by binding of transcription factor near transcription start site of gene in cell line
Measurement: transcription factor DNA-binding by ChIP-seq

Genes (297):
HELZ, MIR4492, TOR1AIP2, SLC25A24, NCKAP1, PRKDC, UFL1, PRELID1, MCC, ANXA3, PADI3, TMEM184A, PTPRH, TAGLN2, SPRR1B, RTN4, EMP3, KLHL41, LOC100505795, ANKRD2, PSME4, MAP7D1, ADGRF2P, SNORD45B, POLR1D,
SERINC5, AHI1-DT, GARIN2, KIAA0513, LDB3, ABCA12, COQ8B, SNUPN, GTF3A, ANKRD22, GSPT1, ADGRF4, LYPD3, ELF1, LNX2, TNFAIP3, METTL18, IBTK, POGLUT3, PEX13, SLC9A8, LDLRAD1, PRECSIT, MAPK10, TJP2,
LSMEM1, DAGLB, DMPK, BCL9L, FOXA1, SHC4, LINC00239, MCL1, HDAC7, SNORA17A, DSCAM-AS1, NEU1, MYO6, ITGA2, ARAP2, ERLN, TMEM156, ARHGEF6, NR1D1, MIR548AD, AHNAK, DSTN, PAFAH1B2, MIR4472-2, LYPD1,
SLC25A45, PTPRE, MIR3926-2, EPCAM, FBXO5, KRT19, CAP2, FIRRM, CLCF1, RPN2, PDLIM2, KRT8, BCAR1, FPGS, LINC00862, AZIN1, MDC1, YAP1, SLC7A2, ADIPOR1, SPINT1, THOC6, MBNL1, SFN, TUBB3,
FOSL2, FER1L4, RAB39B, TNFRSF12A, GUCA2A, PARP4, POLR1G, SNORA11B, MIR155, MYH16, MICALL2, PMS2P1, C10orf67, TMEM105, ZBTB7B, SLC20A1, MIR21, ANLN, SIT1, PTGR1, SLFN12, SCARNA27, EZR, MIAT, CAPN8,
MIR3148, NUAK1, S100A10, CDC42BPG, LAMB3, CD14, ITGA5, GADD45A, LY6D, KLHL40, MS4A7, TUBA1C, MRPL46, NOCT, FMO9P, ISG20, KRT18, CASKIN2, NACA4P, LINC03042, S100A12, ZNF219, TMEM205, KPNA7, STAT6,
PLD1, BHLHE41, GPNMB, MEIOB, LOC100130880, GREB1, STX3, RHOBTB2, SGMS2, RRAS, S100A2, IKBKG, ARL14, ATG9B, TENT5B, PALM2AKAP2, PLS1, STK40, PXT1, LINC01555, SPTBN2, AGAP11, MIR4648, DKFZP434J0226, ZMYND11,
APOBEC3B, RAB24, DNAJC5B, LOC391322, MYL6B, ITGB2, WDR31, PRSS22, ARRDC1-AS1, SBK3, RAET1L, ABCA15P, GTF2IRD1, MIR3926-1, ANXA11, UPP1, SH2D3A, VAMP5, TFF1, CHI3L2, ANKRD1, PPP1R13L, MIR4505, LOC647323, UGT1A6,
CENATAC, LOC100505782, SHTN1, UBALD2, POLG2, AGR2, TRIQK, BFSP1, CCDC159, REPIN1, SERPINA3, PKP3, EFNA1, ERBB3, CTNNA1, KRT5, VIPR1, SLC22A4, EHMT1, UBC, ZSCAN31, FLJ42351, PDZK1, RIMKLA, MIR4669,
TRIB1, LOXL4, MACC1, BCL3, SEMA3C, ZNF702P, ICA1, SGMS1, MISP, KLK6, AHI1, LMNA, MCM4, ATG14, SRI, GLI3, TMEM65, FADD, MRPS11, OPN3, CST6, LGALSL, RHCG, VTRNA1-1, KRT80,
UNC13D, RIN1, KCTD20, ZYX, MELTF, CTTN, KIAA0319, VTRNA1-2, MIR4713, MAP1S, IRF2BP2, FAM131A, F3, OBSL1, TES, LOC440028, ITPKC, SHC3, CUEDC1, ZKSCAN1, MIR4761, NIBAN2, DHX32, MROH8, SPATA12,
PPP2R5B, LRATD2, FAM184A, TM4SF4, MATCAP2, BATF, CTNNAL1, SCAF1, INHA, FKBP2, ZNF764, AQP5, ESYT3, HEXB, TACSTD2, TCEANC, LOC100287036, ALOXE3, GPR87, PCYT2, MPV17, SNORA17B

Gene set: FOSL2_MCF-7_hg19_2
